fibroblast growth factor receptor activity
Bos taurus, Gene Ontology annotations

Combining with a fibroblast growth factor receptor ligand and transmitting the signal across the plasma membrane to initiate a change in cell activity.

Identifier: GO:0005007
Synonyms: FGF receptor activity; FGF-activated receptor activity; FGFR; fibroblast growth factor-activated receptor activity
Parent terms: is a transmembrane receptor protein tyrosine kinase activity
Aspect: molecular function
Evidence codes: IBA biological aspect of ancestor; IEA electronic annotation

Genes annotated directly (6):
- FGFR4 (fibroblast growth factor receptor 4): enables, IEA; IBA
- FGFR2 (fibroblast growth factor receptor 2): enables, IEA
- FGFR1 (fibroblast growth factor receptor 1): enables, IEA; IBA
- FGFR3 (fibroblast growth factor receptor 3): enables, IEA
- FGFRL1 (fibroblast growth factor receptor like 1): enables, IEA
- HMCN1 (hemicentin 1): enables, IBA
